SCOLIOSIS, ISOLATED, SUSCEPTIBILITY TO, 3
Homo sapiens, DisGeNET, all sources

UMLS: C1837461
Class: Finding

Score 0.3 or more (1):
CHD7

Score 0.1 to 0.3 (577):
A2M, ABO, ASIC2, ADCY2, ADD3, ADK, AGTR1, ANK2, ANK3, APBA1, ARF1, ATP2B2, BACH1, ADGRB3, BCAT2, BCL2, LDLRAD4, CACNA1C, CACNA2D1, CAPZB, CBFA2T3, CCNG2, CDH2, CDH7, CDH8,
CDH13, CDO1, CHN2, CNTFR, COL13A1, CRX, CRYBB2P1, CTNND2, DAB1, DGKB, DCC, CYB5R3, DLG2, DNAH6, DNAH8, DOCK1, DOCK2, DPYSL3, DYRK1A, EDNRA, PHC1, EGFR, ELK3, EPB41L1, ESRRG,
EYA2, FHIT, NR5A2, GBE1, GFRA1, GHRHR, GLB1, GLRA1, GLRX, GNG4, GOT1, GRB14, GRID1, GRIK1, GRIK3, GRM5, GRM7, GUCY1A2, MNX1, PRMT2, IRF2, ITGB6, ITGB8, ITPK1, KCNC2,
KLRD1, AFF3, LIG3, LIPC, LYN, MEIS2, MGST1, MYO1B, MYBPC1, MYLK, NELL1, NELL2, NFATC2, OPCML, PRKN, PAX3, PCDH7, PCDH9, PDE1C, PDE4B, PDE4D, ENPP3, ATP8B1, PLCL1, SERPINF2,
PLXNA2, PPP2R2C, PPP2R5E, PRCP, PRKCD, PRKCH, PRKG2, MAPK6, EIF2AK2, RELN, PTGFR, PTH2R, PTPRD, PTPRK, PTPRN2, REV3L, RFX3, RIT2, ROS1, RPS24, RYR2, RYR3, ACSM3, MSMO1, ATXN2,
SFRP4, SGK1, STIM1, SYN2, TBX1, TLE1, TLL2, TLR4, UTRN, VDR, WARS1, WRN, YY1, DPF3, NPRL3, SLC14A2, PUDP, SKAP1, NUMB, SLC4A4, EIF4G3, MBTPS1, MYOM1, CRADD, TSC22D1,
ALDH1A2, NR1I2, AP3D1, RPS6KA4, BTAF1, SLC16A4, LARGE1, MAGI1, NREP, PTER, CD163, NRXN1, AKAP7, AKAP6, SCAMP1, MACROH2A1, GABBR2, CREB5, GNA14, PDE4DIP, TRAM2, SEMA3E, ZNF536, PHACTR2, FRMPD4,
TOX, KIAA0513, TM9SF4, TBC1D5, CTIF, LCMT2, ARNT2, SH2B3, ABCC9, TSPAN5, CTDSP2, PLXNC1, LHFPL6, PATJ, CD96, GPHN, DENND4A, RAMP1, DLEU1, ABCA9, NOD1, BATF, CELF2, CD226, NRG3,
KIF1C, CHL1, VAMP5, ALDH1L1, ME3, MTMR11, MAPRE2, KERA, CIT, ADAMTS6, HPS5, CHP1, KLF12, RHOBTB3, NLGN1, ATF6, DIP2C, ACIN1, SORCS3, RIMS1, PLCH1, STK38L, PALLD, MYO16, PDZD2,
TNIK, ERP44, KDM4C, EXPH5, ZNF423, MCF2L2, LRCH1, PLCL2, TMEM131L, ASTN2, KATNIP, KAZN, DNMBP, MTUS2, IQCE, LARS2, TMEM131, SMUG1, PDSS1, SSBP2, DNAAF11, SLC24A2, ATXN10, NIPBL, PARM1,
PARS2, SPATS2L, CNTNAP2, RSL1D1, CNNM1, LATS2, OSTF1, PDE7B, DISC1, BBS9, TRAV30, CTNNA3, LINC03124, SNX8, ST8SIA5, NOX4, ARHGEF3, HSD17B12, BFAR, POMP, SCARA3, RTCB, CDK5RAP1, WWOX, LRP1B,
STX18, LINC00160, GSAP, SNTG1, DDX56, RBFOX1, BNC2, ARHGEF38, CNTLN, ODR4, MARCHF1, VPS37C, ENOX1, TMEM51, PGCKA1, RHOT1, ACOXL, FBXW7, CCDC91, DRAM1, AP1AR, SOX6, STAB2, MFN1, FRMD4A,
TENM3, DOK5, CAND1, ERBIN, PDGFC, KIAA1217, MMP26, JPH1, CA10, CDC42SE2, CTNNBIP1, ANO2, INTS12, ADAMTSL3, ADGRG6, TMIGD3, GALNT16, CRACD, RNF150, AHRR, SRGAP1, NUFIP2, SORCS2, LRRC7, SIPA1L2,
PREX1, DPP10, LRRC4C, WDFY4, MARK4, PAPPA2, ZFAND3, GALNT11, LHPP, KIF9, DNAJC1, TENT4B, RAB17, ACTR6, CSMD1, VPS16, DEPTOR, NBEAL1, TMEM135, PCDH15, AACS, FTO, SPAG16, MRPL24, TANGO6,
FAM184A, ZMAT4, WDR59, RERGL, GSTCD, THSD4, PCNX2, DOCK5, FBXL18, SEMA6D, FHOD3, WDR26, PHAF1, CCDC68, KCNIP4, OR7E108P, GPR63, CLPB, DOCK8, ADAMTS12, TLR10, NETO1, SBF2, CHST9, AKR1E2,
CALN1, USP26, LRMDA, ASCC2, TMEM164, METTL25, MAML2, ZMAT1, HYCC1, FBH1, TMTC4, SCIN, PSKH2, SEC16B, STARD13, L3MBTL4, GUSBP11, DDX60L, SESTD1, COL23A1, ANKRD44, BOC, LONRF1, SLC60A2, NDUFAF2,
SNX29, TMEM132C, TBC1D31, CMTM7, CSMD3, OSBPL10, ALPK2, ACSM1, TSEN15, RPL39L, PARD3B, DNAJC24, DEPDC4, ABTB3, ANO4, PPIAP24, DNAH14, TSHZ2, BPIFA3, TANGO2, CPSF1P1, TMEM182, ZPLD1, SYNPR, CCDC26,
SGCZ, PXDNL, UNC5D, TCP10L, CHODL, LINC00686, ARHGAP42, DNHD1, BEST3, AQP4-AS1, IL23R, ZNF385B, CMC1, SERPINH1P1, ZDHHC15, SPRED1, DAW1, PRICKLE2, ADGRA3, PKD1L1, ADAMTS19, ALG14, FYB2, RAB12, DLEU7,
ZNF438, NSUN6, AK9, NT5DC1, ADGRF5, SYCP2L, JAZF1, ELAPOR2, SPDYA, ATP6V0D2, STXBP4, IPMK, CERS6, NAALADL2, COL24A1, NPNT, PAN3, SCML4, ST6GALNAC3, NALCN, STK32C, SBF2-AS1, LINC02762, CD163L1, B4GALNT3,
GATC, LINC00922, PPP1R37, SLC9C2, MIR646HG, LINC01091, STPG2, LY86-AS1, TPI1P2, LUZP2, SLCO1B7, ERVMER61-1, LINC00298, CCDC18, KCNT2, ECT2L, EYS, DGAT2L6, LRRTM3, OR2T33, LBX1-AS1, C1orf141, LRRC52-AS1, LINC01122, ASB18,
VLDLR-AS1, TAFA1, LINC00595, CNTFR-AS1, FZD10-AS1, CFAP144, MIR2052HG, TSPAN11, AKAIN1, LIPK, CRNDE, NR2F2-AS1, NBPF13P, LINC01192, LINC02026, SORD2P, LINC02458, NALF1, HULC, KLHL2P1, RELL1, CDKN2B-AS1, FMO10P, MIR29B2CHG, FMO8P,
GABPB1-AS1, MSC-AS1, DNMBP-AS1, LINC00882, TSNAX-DISC1, OTX2-AS1, OSBPL9P3, IQCJ-SCHIP1, LUCAT1, RNF32-DT, MIR3681HG, LINC00840, LINC01798, LINC01605, H3P12, PCAT1, COX10-DT, STARD13-AS, IFNG-AS1, HELLPAR, LINC01570, CHL1-AS1, LINC02201, LINC02240, ANKRD44-IT1,
LINC02405, LINC02165, LINC01524, PKN2-AS1, LINC02683, LINC01612, LINC02745, GORAB-AS1, LINC01807, MIR4300HG, DLG2-AS2, MMADHC-DT, LINC02119, LINC02215, LINC02542, LINC00383, SIRPB3P, MIR194-2HG, LINC02410, LINC02336, LINC02331, LINC01839, TMEM252-DT, XACT, LINC02306,
CRYZL2P-SEC16B, SLCO1B3-SLCO1B7
